# collagen type XXVIII trimer

Organism: Macaca mulatta
Source: Gene Ontology annotations
Aspect: cellular component
Evidence codes: IEA electronic annotation

A collagen homotrimer of alpha1(XXVIII) chains.

Genes annotated directly (1):
- COL28A1 (collagen type XXVIII alpha 1 chain): part of, IEA

Identifier: GO:1990326
Parent terms: is a von-Willerbrand-factor-A-domain-rich collagen trimer; is a extracellular protein-containing complex; part of collagenous component of basement membrane
